Organism: Danio rerio
Source: Gene Ontology annotations
Aspect: biological process
Evidence codes: IMP mutant phenotype

Genes annotated directly (1):
- akt3b (AKT serine/threonine kinase 3b): acts upstream of or within, IMP PMID:39101673

GO term: regulation of blood vessel endothelial cell differentiation
Any process that modulates the frequency, rate or extent of blood vessel endothelial cell differentiation.
Identifier: GO:0110057
Parent terms: is a regulation of endothelial cell differentiation
Regulates: regulates blood vessel endothelial cell differentiation
